# absent mandibular angle

Organism: Mus musculus
Source: Mouse Genome Informatics, Mammalian Phenotype annotations of single-gene genotypes

absence of the portion of the mandible where the body of the mandible (horizontal portion) and the rami (perpendicular portions) meet; these normally unite nearly at right angles

Genes whose perturbation gives this phenotype (4):
- Tgfb2 (transforming growth factor, beta 2): Tgfb2<tm1Doe>/Tgfb2<tm1Doe> PMID:9217007
- Ctsk (cathepsin K): Ctsk<tm1Ypl>/Ctsk<tm1Ypl> PMID:17210673
- Hhat (hedgehog acyltransferase): Hhat<Tg(TFAP2A-cre)1Will>/Hhat<Tg(TFAP2A-cre)1Will> PMID:23055936
- Chrd (chordin): Chrd<tm1Emdr>/Chrd<tm1Emdr> PMID:12810603

Identifier: MP:0004913
Synonyms: absent gonial angle; absent mandible angular process; missing angular process of the mandible
Parent terms: is a abnormal mandibular angle morphology
